# pheochromocytoma/paraganglioma syndrome 5

Organism: Caenorhabditis elegans
Source: Alliance of Genome Resources disease annotations
Evidence codes: IEA electronic annotation

A paraganglioma characterized by the development of neuroendocrine tumors, usually in adulthood that has material_basis_in heterozygous mutation in the SDHA gene on chromosome 5p15.

Associated genes (2):
- sdha-1 (Succinate dehydrogenase): implicated via orthology, IEA based on SDHA (Hsa)
- sdha-2 (Succinate dehydrogenase): implicated via orthology, IEA based on SDHA (Hsa)

Identifier: DOID:0061220
Synonyms: Paragangliomas 5; PGL5; PPGL5
Parent terms: is a Hereditary Paraganglioma-Pheochromocytoma Syndromes
